Organism: Homo sapiens
Source: KEA3, STRING.bind library
Content: physical partners from STRING

Interacting proteins (178):
A1BG-AS1, AKT1S1, ARL6IP1, ATM, BARD1, BECN1, CASC3, DHX34, DMAP1, DOCK4, EIF2AK1, EIF2AK4, EIF4A3, EIF4G1, ETF1, FANCM, FAU, GAK, GSPT1, GSPT2, HARS1, HARS2, IGBP1, IL4, ISG15,
ITSN1, ITSN2, LIG4, LONRF2, MAGOH, MAGOHB, MAPKAP1, MEAF6, MLST8, MRGBP, NCBP1, NCBP2, OASL, PABPC1, PDIK1L, PDPK1, PIK3C3, PIK3R4, PPP2CA, PPP2CB, RAD1, RAD50, RBM8A, RICTOR, RIPK4,
RNASEL, RNPS1, RPL10, RPL10A, RPL10L, RPL11, RPL12, RPL13, RPL13A, RPL14, RPL15, RPL17, RPL18, RPL18A, RPL19, RPL21, RPL22, RPL22L1, RPL23, RPL23A, RPL24, RPL26, RPL26L1, RPL27, RPL27A,
RPL28, RPL29, RPL3, RPL30, RPL31, RPL32, RPL34, RPL35, RPL35A, RPL36, RPL36A, RPL36AL, RPL37, RPL37A, RPL38, RPL39, RPL39L, RPL3L, RPL4, RPL5, RPL6, RPL7, RPL7A, RPL8, RPL9,
RPLP0, RPLP1, RPLP2, RPS10, RPS11, RPS12, RPS13, RPS14, RPS15, RPS15A, RPS16, RPS17, RPS18, RPS19, RPS2, RPS20, RPS21, RPS23, RPS24, RPS25, RPS26, RPS27, RPS27A, RPS27L, RPS28,
RPS29, RPS3, RPS3A, RPS4X, RPS5, RPS6, RPS7, RPS8, RPS9, RPSA, RPTOR, RRAGA, RRAGB, RRAGC, RRAGD, SETX, SFN, SLF1, SMG8, SMG9, STK35, SUPT20H, SUPT3H, TADA3, TAF10,
TAF12, TELO2, TTI1, UBA52, UBB, UBBP4, UBC, UBD, UBL4A, UBL4B, ULK1, ULK2, ULK3, UPF1, UPF2, UPF3A, UPF3B, WDR38, WRN, XRCC6, YWHAB, YWHAE, YWHAG, YWHAH, YWHAQ,
YWHAZ, ZFAND4, ZGRF1

Kinase: SMG1 (SMG1 nonsense mediated mRNA decay associated PI3K related kinase)
